rheumatoid arthritis disease specific fibroblast-like synoviocyte
Homo sapiens, Harmonizome dataset TISSUES Text-mining Tissue Protein Expression Evidence Scores

Fibroblast-like synoviocyte (FLS) cultured from rheumatoid arthritis (RA) synovial tissues. (BRENDA Tissue and Enzyme Source Ontology, BTO_0003703)

Set type: tissue
Association: protein-tissue associations from automated text-mining of biomedical literature
Measurement: association by text-mining

Genes (150):
- MMP3 (matrix metallopeptidase 3)
- MMP1 (matrix metallopeptidase 1)
- IL1B (interleukin 1 beta)
- MIR346 (microRNA 346)
- TNF (tumor necrosis factor)
- IL17RC (interleukin 17 receptor C)
- IL32 (interleukin 32)
- AP3D1 (adaptor related protein complex 3 subunit delta 1)
- MMP13 (matrix metallopeptidase 13)
- DYNLRB1 (dynein light chain roadblock-type 1)
- MMP9 (matrix metallopeptidase 9)
- TLR3 (toll like receptor 3)
- CASP3 (caspase 3)
- PHOSPHO2 (phosphatase, orphan 2)
- CCL2 (C-C motif chemokine ligand 2)
- CIP2A (cellular inhibitor of PP2A)
- NFKBIA (NFKB inhibitor alpha)
- TLR2 (toll like receptor 2)
- JUN (Jun proto-oncogene, AP-1 transcription factor subunit)
- TADA1 (transcriptional adaptor 1)
- IL6 (interleukin 6)
- AKT1 (AKT serine/threonine kinase 1)
- BAIAP2L1 (BAR/IMD domain containing adaptor protein 2 like 1)
- PDCD5 (programmed cell death 5)
- CCN6 (cellular communication network factor 6)
- MGARP (mitochondria localized glutamic acid rich protein)
- TRIM2 (tripartite motif containing 2)
- RAMP2 (receptor activity modifying protein 2)
- MTX3 (metaxin 3)
- TLR4 (toll like receptor 4)
- IL22RA1 (interleukin 22 receptor subunit alpha 1)
- CHI3L1 (chitinase 3 like 1)
- CASP8 (caspase 8)
- MIF (macrophage migration inhibitory factor)
- TNFSF13B (TNF superfamily member 13b)
- MMP2 (matrix metallopeptidase 2)
- IL17A (interleukin 17A)
- PTGS2 (prostaglandin-endoperoxide synthase 2)
- TNFRSF11B (TNF receptor superfamily member 11b)
- ADGRG2 (adhesion G protein-coupled receptor G2)
- TNFRSF6B (TNF receptor superfamily member 6b)
- CASP9 (caspase 9)
- BAX (BCL2 associated X, apoptosis regulator)
- MAB21L2 (mab-21 like 2)
- TNFSF11 (TNF superfamily member 11)
- TP53AIP1 (tumor protein p53 regulated apoptosis inducing protein 1)
- CCN1 (cellular communication network factor 1)
- CCL7 (C-C motif chemokine ligand 7)
- TP53 (tumor protein p53)
- TIMP1 (TIMP metallopeptidase inhibitor 1)
- CXCL10 (C-X-C motif chemokine ligand 10)
- PARP1 (poly(ADP-ribose) polymerase 1)
- MAPK8 (mitogen-activated protein kinase 8)
- IRAK4 (interleukin 1 receptor associated kinase 4)
- JAK2 (Janus kinase 2)
- ACP3 (acid phosphatase 3)
- ANXA5 (annexin A5)
- SPG7 (SPG7 matrix AAA peptidase subunit, paraplegin)
- STAT3 (signal transducer and activator of transcription 3)
- IL34 (interleukin 34)
- TNIP1 (TNFAIP3 interacting protein 1)
- MAP2K7 (mitogen-activated protein kinase kinase 7)
- MTX1 (metaxin 1)
- TNFRSF12A (TNF receptor superfamily member 12A)
- VIP (vasoactive intestinal peptide)
- UBE2I (ubiquitin conjugating enzyme E2 I)
- CXCL8 (C-X-C motif chemokine ligand 8)
- IL17RB (interleukin 17 receptor B)
- GDF10 (growth differentiation factor 10)
- LPAR1 (lysophosphatidic acid receptor 1)
- IL17RA (interleukin 17 receptor A)
- CLEC12A (C-type lectin domain family 12 member A)
- AICDA (activation induced cytidine deaminase)
- IKBKE (inhibitor of nuclear factor kappa B kinase subunit epsilon)
- SPRED1 (sprouty related EVH1 domain containing 1)
- DLL3 (delta like canonical Notch ligand 3)
- ANXA1 (annexin A1)
- SNX9 (sorting nexin 9)
- SAA1 (serum amyloid A1)
- CDH11 (cadherin 11)
- MAPT (microtubule associated protein tau)
- BID (BH3 interacting domain death agonist)
- BSG (basigin (Ok blood group))
- SAA4 (serum amyloid A4, constitutive)
- CALCRL (calcitonin receptor like receptor)
- MIR19A (microRNA 19a)
- POU3F3 (POU class 3 homeobox 3)
- SENP1 (SUMO specific peptidase 1)
- MDM4 (MDM4 regulator of p53)
- FAS (Fas cell surface death receptor)
- TYMP (thymidine phosphorylase)
- CNR2 (cannabinoid receptor 2)
- EFNA3 (ephrin A3)
- CTSK (cathepsin K)
- FPR2 (formyl peptide receptor 2)
- MIR22 (microRNA 22)
- LGALS8 (galectin 8)
- CCL8 (C-C motif chemokine ligand 8)
- FZD5 (frizzled class receptor 5)
- RASGRF1 (Ras protein specific guanine nucleotide releasing factor 1)
- HOXD10 (homeobox D10)
- EZR (ezrin)
- HOXD11 (homeobox D11)
- SFRP5 (secreted frizzled related protein 5)
- CALCR (calcitonin receptor)
- IFNL1 (interferon lambda 1)
- IL27RA (interleukin 27 receptor subunit alpha)
- EGLN2 (egl-9 family hypoxia inducible factor 2)
- CD40 (CD40 molecule)
- HAPLN1 (hyaluronan and proteoglycan link protein 1)
- PLOD2 (procollagen-lysine,2-oxoglutarate 5-dioxygenase 2)
- RIGI (RNA sensor RIG-I)
- MAPK9 (mitogen-activated protein kinase 9)
- TRAF2 (TNF receptor associated factor 2)
- WNT1 (Wnt family member 1)
- TNFSF10 (TNF superfamily member 10)
- CITED2 (Cbp/p300 interacting transactivator with ED-rich tail 2)
- ICAM1 (intercellular adhesion molecule 1)
- CLU (clusterin)
- RGMB (repulsive guidance molecule BMP co-receptor b)
- ADM (adrenomedullin)
- CCL5 (C-C motif chemokine ligand 5)
- S100A8 (S100 calcium binding protein A8)
- POSTN (periostin)
- VEGFA (vascular endothelial growth factor A)
- IRAK3 (interleukin 1 receptor associated kinase 3)
- PARG (poly(ADP-ribose) glycohydrolase)
- EGLN3 (egl-9 family hypoxia inducible factor 3)
- SFRP4 (secreted frizzled related protein 4)
- COPS5 (COP9 signalosome subunit 5)
- TRAF6 (TNF receptor associated factor 6)
- UCN3 (urocortin 3)
- ADGRE5 (adhesion G protein-coupled receptor E5)
- NFATC1 (nuclear factor of activated T cells 1)
- IL15 (interleukin 15)
- LPAR2 (lysophosphatidic acid receptor 2)
- BTK (Bruton tyrosine kinase)
- VCAM1 (vascular cell adhesion molecule 1)
- CD55 (CD55 molecule (Cromer blood group))
- CCR6 (C-C motif chemokine receptor 6)
- RPS6KA5 (ribosomal protein S6 kinase A5)
- NR4A2 (nuclear receptor subfamily 4 group A member 2)
- LHX2 (LIM homeobox 2)
- HOXD13 (homeobox D13)
- MYD88 (MYD88 innate immune signal transduction adaptor)
- RFC2 (replication factor C subunit 2)
- GLS (glutaminase)
- ETS1 (ETS proto-oncogene 1, transcription factor)
- AGER (advanced glycosylation end-product specific receptor)
- FGF5 (fibroblast growth factor 5)
